# congenital secretory sodium diarrhea 8

Organism: Mus musculus
Source: Alliance of Genome Resources disease annotations
Evidence codes: IEA electronic annotation

A secretory diarrhea that has material basis in homozygous or compound heterozygous mutation in the SLC9A3 gene on chromosome 5p15.

Associated genes (1):
- Slc9a3 (solute carrier family 9 (sodium/hydrogen exchanger), member 3): implicated via orthology, IEA based on SLC9A3 (Hsa)

Identifier: DOID:0060777
Synonyms: congenital sodium diarrhea; CSD; DIAR8; SLC9A3-RELATED CONDITION
Parent terms: is a secretory diarrhea; is a autosomal recessive disease; is a congenital diarrhea
